Gene set: HRT18
Species: Homo sapiens
Database: Harmonizome dataset CCLE Cell Line Gene CNV Profiles
Description: Human, rectum-anus, adenocarcinoma cell line. (BRENDA Tissue and Enzyme Source Ontology, BTO_0001947)
Set type: cell line
Association: gene-cell line associations by copy number variation of gene across cell lines
Measurement: copy number variation by microarray

High copy number (8):
COL4A1 FAM153A FRK SLC4A1 PRSS45P CFAP221 TMEM177 PCDH15

Low copy number (38):
- UNQ6494
- METRNL (meteorin like, glial cell differentiation regulator)
- RHPN1-AS1 (RHPN1 antisense RNA 1)
- RHPN1 (rhophilin Rho GTPase binding protein 1)
- EXD3 (exonuclease 3'-5' domain containing 3)
- VBP1 (VHL binding protein 1)
- FER1L6 (fer-1 like family member 6)
- LINC00299 (long independently transcribed non-coding RNA 299)
- DNM1L (dynamin 1L)
- LOC100128714
- CYP1B1-AS1 (CYP1B1 antisense RNA 1)
- COL27A1 (collagen type XXVII alpha 1 chain)
- SP140L (SP140 like nuclear body protein)
- VIM (vimentin)
- ACOT11 (acyl-CoA thioesterase 11)
- TXNL4B (thioredoxin like 4B)
- EID3 (EP300 interacting inhibitor of differentiation 3)
- TXNRD1 (thioredoxin reductase 1)
- CMIP (c-Maf inducing protein)
- ADAMTS12 (ADAM metallopeptidase with thrombospondin type 1 motif 12)
- LAMB3 (laminin subunit beta 3)
- DGKB (diacylglycerol kinase beta)
- PREP (prolyl endopeptidase)
- HP (haptoglobin)
- HPR (haptoglobin-related protein)
- ANK2 (ankyrin 2)
- NPAS2 (neuronal PAS domain protein 2)
- PEAK1 (pseudopodium enriched atypical kinase 1)
- DNER (delta/notch like EGF repeat containing)
- LOC339166 (uncharacterized LOC339166)
- MIR4480 (microRNA 4480)
- SNED1 (sushi, nidogen and EGF like domains 1)
- NBPF4 (NBPF member 4)
- EIPR1 (EARP complex and GARP complex interacting protein 1)
- SPATA45 (spermatogenesis associated 45)
- SUCLG2 (succinate-CoA ligase GDP-forming subunit beta)
- AKAP13 (A-kinase anchoring protein 13)
- KIR2DL4 (killer cell immunoglobulin like receptor, two Ig domains and long cytoplasmic tail 4)
